Organism: Rattus norvegicus
Source: Gene Ontology annotations
Aspect: molecular function
Evidence codes: IBA biological aspect of ancestor; IDA direct assay; ISO sequence orthology

Genes annotated directly (2):
- Gck (glucokinase): enables, IDA (part of response to glucose) PMID:17470517
- Gckr (glucokinase regulator): enables, IDA (part of response to glucose) PMID:14627435; IDA (part of response to glucose) PMID:19807849; IBA; ISO

GO term: glucose sensor activity
Binding to and responding, e.g. by conformational change, to changes in the cellular level of glucose.
Identifier: GO:0141089
Synonyms: glucose sensing activity
Parent terms: is a molecular sensor activity
